# Class A/1 (Rhodopsin-like receptors)

Organism: Homo sapiens
Source: Harmonizome dataset Reactome Pathways 2014
Set type: pathway

Genes (313):
HTR1D, XCL2, TAAR6, CXCL3, INSL5, BDKRB1, GPR65, ADORA2A, RXFP3, PMCH, BDKRB2, CCR5, UTS2B, CCR8, PROKR1, PRLHR, MC2R, CGA, CCL23, TBXA2R, RXFP1, LHCGR, F2RL2, ACKR2, MC3R,
P2RY10, GPR17, CXCL12, CHRM4, AGT, CHRM3, CX3CR1, UTS2R, CXCR1, ADRA2A, MC1R, HCRT, GNRH1, HTR2B, LPAR3, FSHB, P2RY14, NPY5R, CCL17, SUCNR1, POMC, P2RY6, HTR6, OXER1, S1PR5,
PRLH, LPAR5, DRD3, OPN1MW, NPFFR2, MCHR2, PTGER4, PROKR2, CYSLTR2, HCAR2, HRH4, HCAR1, HTR1A, CCR9, PTGDR2, ADRA1A, HTR1B, CCR7, MTNR1A, ADORA2B, MLNR, ADRB1, CCR4, MC4R, AVPR2,
NPS, CNR1, HTR7, SSTR5, S1PR3, GPBAR1, C5, CCL11, PDYN, PF4, GNRH2, TAAR1, XCR1, PYY, CCR6, CCL19, NPW, FFAR2, CXCL16, CCL5, CXCL13, ANXA1, MTNR1B, SAA1, CCK,
OPRD1, GPR55, HTR2C, TACR3, GRP, GALR2, CXCR5, SSTR3, NMU, NTS, CCR2, ADORA1, CCL3L1, NTSR1, ADRA1D, DRD1, FPR2, HCAR3, PPBP, HTR2A, PTGER2, TAAR5, CX3CL1, HTR1F, NMUR2,
APLN, CXCL2, FFAR4, GHRL, MLN, SSTR2, PTGFR, HEBP1, LPAR1, PTGER3, FPR3, F2R, TAAR2, ACKR4, NPFFR1, CCL21, NMS, F2RL3, DRD2, NPY1R, PTAFR, OPN1SW, OPRM1, TSHR, NMBR,
PROK1, CXCL9, C5AR1, KISS1R, CCRL2, INSL3, GHSR, RGR, CCL28, GPR31, LTB4R, EDN1, GPR68, P2RY12, TACR2, TAAR8, P2RY11, MC5R, GPR37, HRH3, TAC3, CCL4, GRPR, FFAR3, PPY,
CCL3, CCL25, P2RY2, APLNR, FPR1, TSHB, CCL2, C3AR1, LPAR2, OXTR, RLN2, C5AR2, PNOC, NPSR1, CXCL5, AVP, OPN1LW, OPN5, GNRHR2, CHRM1, ACKR3, PROK2, NTSR2, RHO, CCR10,
QRFP, CCL7, CCL27, NMUR1, AVPR1A, OPN3, HTR1E, HTR5A, HRH1, NMB, C3, TAAR3P, GAL, MCHR1, TRHR, CXCR6, KNG1, TACR1, P2RY4, GPER1, CXCL11, LTB4R2, CCKAR, PSAP, RRH,
FSHR, CXCL1, CCL20, ADRB3, RXFP4, GPR18, CXCL10, QRFPR, AVPR1B, FFAR1, UTS2, SSTR4, S1PR4, TAC1, BRS3, P2RY1, CXCR3, S1PR1, CCR1, F2RL1, AGTR1, LPAR6, NPB, S1PR2, NPY2R,
NPFF, NPBWR1, XCL1, DRD5, ADRB2, PTGER1, GPR39, KISS1, ADORA3, AGTR2, GPR37L1, CNR2, CCL16, CXCR2, LHB, CXCL8, PENK, HCRTR2, OPN4, P2RY13, CHRM5, CYSLTR1, OXT, CCL22, OXGR1,
CHRM2, APP, CCKBR, GNRHR, ACKR1, NPY4R, EDN2, OPRK1, RXFP2, HRH2, PTGIR, ADRA2B, HCRTR1, ADRA1B, GALR1, GPR4, CCR3, TAAR9, SST, ADRA2C, DRD4, TRH, LPAR4, OPRL1, EDN3,
NPBWR2, EDNRA, GPR132, CXCR4, EDNRB, HTR4, PTGDR, RLN3, NPY, GALR3, F2, CXCL6, SSTR1

Link: http://www.reactome.org/PathwayBrowser/#/R-HSA-373076
